# keratinocyte development

Organism: Xenopus laevis
Source: Gene Ontology annotations
Aspect: biological process
Evidence codes: IEA electronic annotation

The process whose specific outcome is the progression of a keratinocyte over time, from its formation to the mature structure.

Genes annotated directly (2):
- kdf1.L (keratinocyte differentiation factor 1 L homeolog): acts upstream of or within, IEA
- kdf1.S (keratinocyte differentiation factor 1 S homeolog): acts upstream of or within, IEA

Identifier: GO:0003334
Parent terms: is a epithelial cell development; part of keratinocyte differentiation
